Gastric inhibitory polypeptide (GIP)
Therapeutic Target Database, clinical trial target

Gene: GIP
Synonyms: Glucose-dependent insulinotropic polypeptide; GIP
Class: Glucagon
Function: Potent stimulator of insulin secretion and relatively poor inhibitor of gastric acid secretion.

Drugs by highest clinical status
Phase 1: LY3493269
